Organism: Danio rerio
Source: ZFIN single-gene phenotypes, by affected structure or process
Aspect: biological process

Genes whose perturbation gives this phenotype (1):
- srebf1 (sterol regulatory element binding transcription factor 1): (increased process quality) srebf1<biu101/biu101> (AB) ZDB-PUB-201020-51

Phenotype: linoleic acid metabolic process
The chemical reactions and pathways involving linoleic acid, an unsaturated omega-6 fatty acid that has the molecular formula C18H32O2.
Identifier: GO:0043651
Synonyms: linoleic acid metabolism
Parent terms: is a long-chain fatty acid metabolic process; is a unsaturated fatty acid metabolic process; is a olefinic compound metabolic process
